specification of posterior mesonephric tubule identity
Bos taurus, Gene Ontology annotations

The process in which the tubules of the posterior mesonephros acquire their identity.

Identifier: GO:0072169
Parent terms: is a specification of mesonephric tubule identity; part of posterior mesonephric tubule development
Aspect: biological process
Evidence codes: IEA electronic annotation; ISS sequence or structural similarity

Genes annotated directly (1):
- OSR1 (odd-skipped related transcription factor 1): involved in, ISS; IEA
